Organism: Homo sapiens
Source: ChEA3 tissue library, retina
Content: genes co-expressed with the factor in samples of this tissue

Co-expressed genes (300):
ZNF85, ZNF726, ZNF430, ZNF431, KRABD5, ZNF765, CEP43, ZNF788P, ZNF493, ZNF814, ZNF850, SLC25A40, ZDHHC15, C15orf40, FSD2, ZNF826P, ZNF286B, ZNF93, ZC3H8, SLC1A6, ZNF529, POLR1HASP, DRC8, ZNF546, ZNF714,
ARL10, AC024560.3, LINS1, PPHLN1, ALG9, LINC02210, ZNF562, ZNF426, ZNF429, ZNF891, ZNF224, GOLGA2P5, SEPTIN7P2, ZNF829, GSDMB, RSPRY1, TCEANC2, ZNF225, ZNF506, FIRRM, ZNF333, GATAD1, ODF2L, ZNF793, XRCC2,
ZNF37BP, ZNF471, ZNF527, ZSCAN30, ZNF273, CHRNA7, FGF13, FAM227A, ZNF480, TPM3P9, ZNF383, ZKSCAN3, ZNF445, ZNF200, ADAT2, ZNF66, ACBD7, GK5, ZNF347, PACRGL, PUS7L, PDE1B, KPNA5, HEMK2, ZBTB8B,
SFXN2, PTGES3L, CCDC90B, TVP23A, RTKN2, RP11-111M22.2, CSPG4P12, CLEC2D, RP11-226E21.4, KATNAL2, THUMPD1, LINC00680, CRYBB2P1, SERTAD4BP, BLOC1S6, DZANK1, ZNF780A, GABPB2, ZNF19, SRD5A1, ZNF542P, DMAC2L, TMEM45A, DNAH11, RPP14,
PGBD2, MPV17L, FAM111B, ZNF813, ARHGAP15, ZNF101, MIPOL1, ZNF557, PRDM7, RPS6KA5, ZNF766, GPR137C, ZNF382, USP33, CIBAR2, ZNF774, MTERF1, ZNF492, FAM241A, C2orf92, ENTPD1, CRLF3, ZNF26, GOLGA8J, THAP6,
TTC34, ANGPT4, KCNV1, INTU, ZNF585A, KLF8, RP11-536C10.3, PDE10A, ZNF675, ZNF486, RP11-18B16.1, SPATA6L, FMO5, RP11-749H20.3, ORC4, AR, HLA-L, HINFP, CCDC169, RP5-1063M23.3, ZNF840P, ZNF114, FRK, HTN1, TPRXL,
CCDC30, SFT2D2, RDH16, RP11-47I22.4, RP11-646I6.3, EFCAB12, MMS22L, EFHC1, TPCN2, AP002962.1, NBPF9, PAXIP1, GADL1, NPAP1, CTD-2311M21.2, ARHGAP28, KIAA1328, HLA-DQA1, LRRC37A9P, AKR1B15, RBM28, ZNF419, B4GALNT2, SPN, RPAP2,
TPTEP1, ASTN2, TRPM8, TAMM41, TPTE2P6, EFCAB3, PCDHA4, SPP2, RAD51D, PINLYP, ERI1, AC008072.1, PDE3B, ZNF234, TBC1D8B, TFAP4, INO80C, NEDD4, ASB3, CMC2, SLC18A1, FSIP2, KLRD1, CYB5R5, LILRB4,
C12orf76, ZNF519, CRACR2A, ADAM32, EPPIN, ATP9B, SLC27A5, PATE4, BMS1P17, ZNF439, B3GNT5, CYB5R4, HTN3, ATXN3, FCRL5, WHAMMP3, SULT1B1, CMSS1, RP11-455G16.1, ABCA9, LCLAT1, NELL1, CCDC125, EFCAB5, DNM1P51,
TPTE2P2, NOX5, DUSP11, CFAP107, CYP46A1, MORC4, TESPA1, MAB21L3, SLFN12L, FBXO15, HEMK1, PPIP5K2, DNAJC10, RP5-1198O20.5, CHP2, SLC35E3, DHODH, SPINK9, ADGRF1, IYD, XAF1, RP11-169L17.3, CYP4A11, CFAP69, CA5A,
IGSF6, HNRNPA1P54, ZNF8, ZNHIT3, MUC17, CCDC144A, KCTD19, GLB1L3, MTND5P35, PIK3C3, MTND5P13, DTWD1, SFTPB, ZNF490, LTO1, TLR10, ZNF530, TNIP3, SSX2, NXNL2, PCSK5, FAM221A, ZNF285, LHFPL5, DIPK2B,
HELB, TCAF2, MTND5P9, RP11-9J18.1, AC008565.1, ACSM2A, TMEM182, HRG, MYOM3, IQCF3, FCAR, USP8, ANXA13, GTF2H2, CFAP251, AL138479.3, HERC2P4, TMEM212, DACT3, RP11-508N22.9, AC007875.2, ZNF43, TMCO5B, PATE2, TEX9

Transcription factor: ZNF100 (zinc finger protein 100)
